Macrophage, Alveolus, Lung Cancer
Mus musculus, CellMarker 2.0

Cell Ontology: CL:0000235
Papers: Picturing of the Lung Tumor Cellular Composition by Multispectral Flow Cytometry. Frontiers in immunology 2022 (PMID 35145525)
Tissue: Alveolus
Condition: Lung Cancer

Marker genes (3):
- Cd44 (CD44 antigen): experiment (PMID 35145525)
- Itgax (integrin alpha X): experiment (PMID 35145525)
- Ptprc (protein tyrosine phosphatase receptor type C): experiment (PMID 35145525)
